Compounds and their targets, Probes & Drugs
Organism: Homo sapiens

GSK1379727A: CLK3 (inhibitor; biochemical pActivity 5.89); CDK6 (inhibitor; biochemical pActivity 5.77); GRK2 (inhibitor; biochemical pActivity 5.9)
ADC-02390946: CLK4 (biochemical pActivity 5.9); NTRK3 (biochemical pActivity 6.0); NTRK2 (biochemical pActivity 6.2)
CGP74514A: CLK4 (biochemical pActivity 6.3); CLK2 (biochemical pActivity 6.72); CLK1 (biochemical pActivity 6.43; cellular pActivity 4.66)
PD195251: CLPC1 (inhibitor; covalent)
compound 16z [PMID: 35609303]: CLPP (activator; biochemical pActivity 6.7); KCNH2 (biochemical pActivity 5.82; cellular pActivity 5.31)
ADX-47273: CLPP (biochemical pActivity 5.22); GRM5 (allosteric modulator; biochemical pActivity 6.8; cellular pActivity 6.75)
(3R,4R)-A2-32-01: CLPP (biochemical pActivity 5.35)
ZY39: CLPP (biochemical pActivity 5.44)
SL44: CLPP (biochemical pActivity 5.89)
THX6: CLPP (biochemical pActivity 5.93); DRD3 (biochemical pActivity 4.29)
ONC212: CLPP (biochemical pActivity 6.03); GPR132 (agonist; biochemical pActivity 6.39; cellular pActivity 5.41)
A 54556B: CLPP (biochemical pActivity 6.16)
ONC206: CLPP (biochemical pActivity 6.25)
Enopeptin A: CLPP (biochemical pActivity 6.46)
A 54556A: CLPP (biochemical pActivity 6.52)
CCG-1423: CLPP (biochemical pActivity 6.53)
TR-107: CLPP (biochemical pActivity 6.85)
CLPP-2068: CLPP (biochemical pActivity 7.06); KCNH2 (biochemical pActivity 5.31)
NCA029: CLPP (biochemical pActivity 7.11)
PD170168: CLPP (covalent)
PD170167: CLPP (covalent; biochemical pActivity 4.38; cellular pActivity 4.38)
PD170169: CLPP (covalent; biochemical pActivity 4.47; cellular pActivity 4.46)
PD170163: CLPP (covalent; biochemical pActivity 4.54; cellular pActivity 4.54)
PD170165: CLPP (covalent; biochemical pActivity 4.74; cellular pActivity 4.74)
PD170258: CLPP (covalent; biochemical pActivity 5.32)
PD170256: CLPP (covalent; biochemical pActivity 5.44)
PD170162: CLPP (covalent; biochemical pActivity 5.46; cellular pActivity 4.91)
PD170166: CLPP (covalent; biochemical pActivity 5.54; cellular pActivity 4.99)
PD170164: CLPP (covalent; biochemical pActivity 5.56; cellular pActivity 5.08)
PD170260: CLPP (covalent; biochemical pActivity 5.6)
PD170254: CLPP (covalent; biochemical pActivity 5.65)
PD170262: CLPP (covalent; biochemical pActivity 5.9)
PD195135: CLPP (inhibitor; covalent; biochemical pActivity 4.84)
PD194253: CLPP1 (inhibitor; covalent)
Bismuth Subcitrate Potassium: CLPX (antagonist)
Bismuth Subcitrate Potassium: CLPX (antagonist)
Chlorobenzothiazolinone: CMA1 (biochemical pActivity 4.05)
PD119651: CMA1 (biochemical pActivity 6.52); CTSG (biochemical pActivity 5.82)
PD164170: CMA1 (biochemical pActivity 6.88); CTSG (biochemical pActivity 5.85)
Chymase-IN-2: CMA1 (biochemical pActivity 7.24)
